antioxidant activity
Homo sapiens, Gene Ontology annotations

Inhibition of the reactions brought about by dioxygen (O2) or peroxides. Usually the antioxidant is effective because it can itself be more easily oxidized than the substance protected. The term is often applied to components that can trap free radicals, thereby breaking the chain reaction that normally leads to extensive biological damage.

Identifier: GO:0016209
Parent terms: is a molecular_function
Child terms with annotated genes: glutathione-disulfide reductase (NADPH) activity (1); peroxidase activity (49); superoxide dismutase activity (4); thioredoxin-disulfide reductase (NADPH) activity (7); sulfiredoxin activity (2); glutathione dehydrogenase (ascorbate) activity (3)
Aspect: molecular function
Evidence codes: IBA biological aspect of ancestor; IDA direct assay; IEA electronic annotation; IMP mutant phenotype; ISS sequence or structural similarity; NAS non-traceable author statement

Genes annotated directly (14):
- SELENOS (selenoprotein S): enables, IDA PMID:15063746
- TP53INP1 (tumor protein p53 inducible nuclear protein 1): enables, ISS; IEA
- APOE (apolipoprotein E): enables, IDA PMID:9685360
- UBIAD1 (UbiA prenyltransferase domain containing 1): enables, IMP PMID:23374346
- FABP1 (fatty acid binding protein 1): enables, IDA PMID:16175609
- AMBP (alpha-1-microglobulin/bikunin precursor): enables, IDA PMID:22096585; IDA PMID:23642167
- CAT (catalase): enables, IDA PMID:10514471
- MT3 (metallothionein 3): enables, NAS PMID:12383939
- APOA4 (apolipoprotein A4): enables, IDA PMID:16945374
- ALB (albumin): enables, NAS PMID:14726550
- PRDX2 (peroxiredoxin 2): enables, NAS PMID:12943237; IDA PMID:8144038; IEA
- PRXL2A (peroxiredoxin like 2A): enables, IDA PMID:19951071; IBA
- APOM (apolipoprotein M): enables, IDA PMID:22204862; IEA
- PRDX5 (peroxiredoxin 5): enables, IDA PMID:10514471

Genes annotated directly: enables, IEA (5):
- PRDX3 (peroxiredoxin 3)
- PRDX1 (peroxiredoxin 1)
- CYGB (cytoglobin)
- PRDX4 (peroxiredoxin 4)
- PRDX6 (peroxiredoxin 6)

Further genes annotated to more specific terms (55):
- GPX5 (glutathione peroxidase 5)
- CLIC2 (CLIC family member 2)
- MGST1 (microsomal glutathione S-transferase 1)
- SOD3 (superoxide dismutase 3)
- TXNRD1 (thioredoxin reductase 1)
- SELENOF (selenoprotein F)
- SESN2 (sestrin 2)
- TXNRD3 (thioredoxin reductase 3)
- TXNRD2 (thioredoxin reductase 2)
- SOD2 (superoxide dismutase 2)
- HBB (hemoglobin subunit beta)
- CLIC1 (CLIC family member 1)
- HBA1 (hemoglobin subunit alpha 1)
- TXNDC2 (thioredoxin domain containing 2)
- GSTM2 (glutathione S-transferase mu 2)
- GSTA2 (glutathione S-transferase alpha 2)
- SRXN1 (sulfiredoxin 1)
- MGST3 (microsomal glutathione S-transferase 3)
- PTGS2 (prostaglandin-endoperoxide synthase 2)
- TPO (thyroid peroxidase)
- EPX (eosinophil peroxidase)
- GSTA1 (glutathione S-transferase alpha 1)
- PTGS1 (prostaglandin-endoperoxide synthase 1)
- GPX7 (glutathione peroxidase 7)
- ALOX5AP (arachidonate 5-lipoxygenase activating protein)
- PARK7 (Parkinsonism associated deglycase)
- GPX6 (glutathione peroxidase 6)
- GSTK1 (glutathione S-transferase kappa 1)
- PXDN (peroxidasin)
- IPCEF1 (interaction protein for cytohesin exchange factors 1)
- PXDNL (peroxidasin like)
- MB (myoglobin)
- GPX1 (glutathione peroxidase 1)
- DUOX2 (dual oxidase 2)
- MGST2 (microsomal glutathione S-transferase 2)
- GPX8 (glutathione peroxidase 8 (putative))
- GSTT1 (glutathione S-transferase theta 1)
- GSTO2 (glutathione S-transferase omega 2)
- PTGES (prostaglandin E synthase)
- LTC4S (leukotriene C4 synthase)
- NXN (nucleoredoxin)
- SOD1 (superoxide dismutase 1)
- CP (ceruloplasmin)
- GSTP1 (glutathione S-transferase pi 1)
- LPO (lactoperoxidase)
- GPX2 (glutathione peroxidase 2)
- GSR (glutathione-disulfide reductase)
- GPX3 (glutathione peroxidase 3)
- GSTM3 (glutathione S-transferase mu 3)
- GSTZ1 (glutathione S-transferase zeta 1)
- GSTO1 (glutathione S-transferase omega 1)
- MPO (myeloperoxidase)
- TXN (thioredoxin)
- SELENOT (selenoprotein T)
- GPX4 (glutathione peroxidase 4)
